# Woodhouse Sakati syndrome

Organism: Homo sapiens
Source: Enrichr library Rare Diseases AutoRIF Gene Lists
Set type: genes associated with a disease
Resource: https://amp.pharm.mssm.edu/geneshot/

Genes (10):
- PRKN (parkin RBR E3 ubiquitin protein ligase)
- PLA2G6 (phospholipase A2 group VI)
- VIM (vimentin)
- IGF1 (insulin like growth factor 1)
- COASY (Coenzyme A synthase)
- GPI (glucose-6-phosphate isomerase)
- THAP1 (THAP domain containing 1)
- DDB1 (damage specific DNA binding protein 1)
- DCAF17 (DDB1 and CUL4 associated factor 17)
- TIMM8A (translocase of inner mitochondrial membrane 8A)
